Organism: Homo sapiens
Source: miEAA, miRTarBase mature

microRNAs (3):
hsa-miR-130b-5p, hsa-miR-324-5p, hsa-miR-615-3p

microRNA set: RPL36AL
